# QR.pa(WBbt:0007282)

Organism: Caenorhabditis elegans
Source: WormEnrichr library Anatomic Associations WormBase 2018
Set type: genes associated with an anatomical structure

Genes (10):
- ani-1 (Anillin-like protein 1)
- cor-1 (Coronin-like protein cor-1)
- unc-40 (Netrin receptor unc-40)
- mig-13 (Abnormal cell migration protein 13)
- cam-1 (Tyrosine-protein kinase receptor cam-1)
- toe-2 (Target of ERK kinase mpk-1)
- egl-46 (Transcription factor egl-46)
- mom-5 (Protein mom-5)
- mig-2 (Ras-related C3 botulinum toxin substrate 1;Signal recognition particle protein)
- pig-1 (Maternal embryonic leucine zipper kinase)
